Gene list: regulation of mitochondrion organization (GO:0010821)
Species: Drosophila melanogaster
Database: FlyEnrichr library GO Biological Process 2018
Set type: genes annotated to a Gene Ontology biological process

Genes (14):
- Sod2 (Superoxide dismutase 2 (Mn))
- mtsh (mitoshell)
- Marf (Mitochondrial assembly regulatory factor)
- Pgam5 (Phosphoglycerate mutase 5)
- QIL1 (QIL1)
- park (parkin)
- SREBP (Sterol regulatory element binding protein)
- CG6878 (uncharacterized protein)
- Miga (Mitoguardin)
- Pink1 (PTEN-induced putative kinase 1)
- Drp1 (Dynamin related protein 1)
- Miro (Mitochondrial Rho)
- Sod1 (Superoxide dismutase 1)
- ago (archipelago)
